microRNA set: GO0032835 glomerulus development
Species: Rattus norvegicus
Database: miEAA, miRWalk GO mature

microRNAs (3):
rno-miR-1-3p, rno-miR-15b-5p, rno-miR-16-5p
